# cytoplasmic side of plasma membrane, cell tip

Organism: Schizosaccharomyces pombe
Source: Gene Ontology annotations
Aspect: cellular component
Evidence codes: IDA direct assay

The leaflet the plasma membrane at the cell tip that faces the cytoplasm, including any protein embedded in, attached to, or peripherally associated with it.

Genes annotated directly (1):
- num1 (dynein-anchoring factor Num1): is active in, IDA (existence overlaps meiotic prophase I) PMID:28292899

Identifier: GO:0106186
Parent terms: is a cytoplasmic side of plasma membrane; part of plasma membrane of cell tip
